GO term: apoptotic process involved in development
Species: Sus scrofa
Database: Gene Ontology annotations
Description: Any apoptotic process that is involved in anatomical structure development.
Identifier: GO:1902742
Synonyms: apoptotic cell death involved in anatomical structure development; apoptotic cell death involved in development of an anatomical structure; apoptotic process involved in anatomical structure development; apoptotic process involved in development of an anatomical structure; apoptotic programmed cell death involved in anatomical structure development; apoptotic programmed cell death involved in development of an anatomical structure
Parent terms: is a apoptotic process; part of anatomical structure development
Child terms with annotated genes: apoptotic process involved in morphogenesis (1); apoptotic process involved in luteolysis (2)
Aspect: biological process
Evidence codes: IBA biological aspect of ancestor; IEA electronic annotation

Genes annotated directly (2):
- SIX3 (SIX homeobox 3): involved in, IEA
- ZPR1 (ZPR1 zinc finger): involved in, IEA

Genes annotated directly: involved in, IBA (4):
- XKR8 (XK related 8)
- XKR4 (XK related 4)
- XKR6 (XK related 6)
- XKR7 (XK related 7)

Further genes annotated to more specific terms (3):
- SCRIB (scribble planar cell polarity protein)
- SLIT2 (slit guidance ligand 2)
- SLIT3 (slit guidance ligand 3)
